Organism: Homo sapiens
Source: Enrichr library Rummagene kinases
Set type: gene sets mined from supplementary tables of open-access papers
Resource: https://rummagene.com/

Genes (22):
ARL4C, CD14, DDX5, EIF4G2, FOSB, HBA1, HBA2, HLA-DRB1, HLA-DRB3, HLA-DRB4, HLA-DRB5, HSPA8, IRF1, JUNB, MT-CO1, NFKBIZ, PNRC1, RGS2, S100A9, SORL1, TLN1, TYMP

Gene list: PMC8403676-41598 2021 Article 95698.nxml--ADRBK1 GRK2
Study: PMC8403676
